Pathway: Malonyl-CoA Decarboxylase Deficiency
Species: Homo sapiens
Database: PathWhiz, Enrichment Map gene sets
Identifier: PW000478

Genes (18):
PCCA ACAT1 MLYCD DLD PCCB ABAT ACADM BCKDHB LDHAL6B ACSS1 ALDH6A1 ACACA MCEE ACSS3 BCKDHA ECHS1 HIBCH DBT
